GO term: monocarboxylic acid transmembrane transporter activity
Species: Arabidopsis thaliana
Database: Gene Ontology annotations
Description: Enables the transfer of monocarboxylic acids from one side of a membrane to the other. A monocarboxylic acid is an organic acid with one COOH group.
Identifier: GO:0008028
Parent terms: is a carboxylic acid transmembrane transporter activity
Child terms with annotated genes: lactate transmembrane transporter activity (1); biotin transmembrane transporter activity (1); fatty acid transmembrane transporter activity (10); aldonate transmembrane transporter activity (8); glycolate transmembrane transporter activity (2); pyruvate transmembrane transporter activity (3); phosphoenolpyruvate transmembrane transporter activity (2); nicotinate transmembrane transporter activity (1); abscisic acid transmembrane transporter activity (2)
Aspect: molecular function
Evidence codes: IBA biological aspect of ancestor; IMP mutant phenotype

Genes annotated directly (2):
- AT4G22840 (Sodium Bile acid symporter family): enables, IBA
- BAT5 (bile acid transporter 5): enables, IMP PMID:19542295; IBA

Further genes annotated to more specific terms (26):
PPT2 NHD1 GPT1 NIP2;1 AT1G50740 ABCD1 AT5G17630 AT3G43520 AT2G26240 APE2 CUE1 AT1G33265 SUC5 NRT1:2 AT5G20090 GPT2 ABCG11 AT4G03950 AT3G57280 LrgB NiaP AT2G38550 ABCA9 BASS2 AT3G20510
AT5G52050
